Organism: Homo sapiens
Source: Enrichr library Jensen COMPARTMENTS
Set type: proteins located in a subcellular compartment
Resource: http://compartments.jensenlab.org/

Genes (1514):
A2M, AAAS, AATF, ABCB8, ABCC4, ABCC8, ABCD1, ABCF2, ABCF3, ABHD10, ABHD11, ABHD14B, ABHD18, ABHD3, ABI3BP, ABTB1, ACACA, ACADVL, ACAP2, ACAT2, ACOX1, ACSL5, ACTA2, ACTL6B, ACTL7A,
ACTL9, ACTN1, ACTN2, ACTN4, ACVR1, ADAR, ADAT1, ADCY3, ADIPOR1, ADIPOR2, ADM, ADORA1, ADPRH, ADPRHL1, AEN, AFF4, AFG2B, AGAP2, AGPAT4, AGPS, AHCTF1, AHDC1, AK9, AKAP11, AKAP4,
AKIRIN1, AKR1A1, AKTIP, ALAS1, ALDOC, ALG14, ALYREF, AMDHD2, AMPD3, ANAPC11, ANGPT4, ANKEF1, ANKFN1, ANKRD1, ANKRD37, ANKRD40, ANKRD45, ANKRD49, ANKS6, ANKZF1, ANOS1, ANXA1, ANXA5, APBA2, APEH,
APEX2, APOL6, APTX, ARFGAP1, ARFGAP2, ARFGEF2, ARFIP2, ARHGAP10, ARHGAP11A, ARID3A, ARID5A, ARL14EP, ARL2, ARL6IP6, ARMC9, ARMCX6, ARPP21, AS3MT, ATAD1, ATE1, ATF3, ATF7IP2, ATG10, ATG4A, ATOSA,
ATOSB, ATP13A3, ATP2B1, ATP2C1, ATP6AP2, ATP6V1F, ATP6V1G1, ATP8B2, ATP9A, ATPAF1, ATXN1L, ATXN2, ATXN7L2, AXIN1, B3GNT5, BARD1, BARX2, BAZ1B, BBS4, BCAM, BCAR1, BCL2L1, BCL9L, BCLAF1, BCO2,
BEGAIN, BEND4, BEND7, BHLHE40, BIRC2, BKGD, BLTP3A, BMAL1, BMAL2, BMPR1B, BMS1, BNIP2, BORA, BPGM, BRAP, BRDT, BRF1, BRF2, BRIP1, BRIX1, BRWD1, BTBD10, BTN3A3, BTNL8, BUD23,
BYSL, C10orf95, C11orf68, C12orf43, C19orf25, C1D, C1orf159, C1orf50, C22orf46P, C2CD2L, C2CD4B, C2orf42, C2orf68, C5orf22, C5orf24, C8orf48, C9orf85, CA13, CAB39, CABYR, CACHD1, CADM4, CAGE1, CALHM6, CALML5,
CAMK4, CAMLG, CAPS2, CASC3, CASP6, CASTOR1, CATSPERQ, CBS, CC2D1A, CCBE1, CCDC106, CCDC110, CCDC12, CCDC125, CCDC127, CCDC136, CCDC137, CCDC148, CCDC149, CCDC171, CCDC175, CCDC24, CCDC34, CCDC38, CCDC59,
CCDC61, CCDC71, CCDC77, CCDC82, CCDC86, CCDC88C, CCM2, CCNB2, CCNL2, CCT5, CD2, CD2AP, CDC14B, CDC42EP3, CDC5L, CDCA7L, CDCA8, CDHR3, CDIPT, CDK12, CDK5RAP3, CDKN1B, CDKN2A, CDS1, CDV3,
CECR2, CENPBD1P, CENPH, CEP131, CEP170, CEP70, CEP85, CERCAM, CERS2, CERS5, CFAP36, CFAP95, CFAP97, CFLAR, CHCHD1, CHD2, CHD3, CHLSN, CHMP6, CIB2, CIPC, CKAP2L, CKAP5, CLASP2, CLDND1,
CLN6, CMAS, CMPK1, CMSS1, CNKSR3, COA4, COG7, COIL, COL5A2, COPZ1, COQ5, COX10, CPN1, CPNE3, CPS1, CPT2, CRACR2A, CRAMP1, CRAT, CRBN, CREB3L4, CRIP2, CRIPT, CRY1, CRYL1,
CSKMT, CSNK1D, CSRNP3, CSTB, CTSB, CTSV, CTTNBP2NL, CTU2, CUEDC2, CUTC, CYB5D1, CYB5D2, CYB5R1, CYP20A1, CYTH1, DAB2, DACH1, DAO, DAP3, DCAF1, DCAF10, DCAF13, DCLRE1A, DCTN3, DCTN6,
DCUN1D5, DCXR, DDA1, DDAH1, DDX10, DDX18, DDX21, DDX23, DDX24, DDX27, DDX28, DDX31, DDX41, DDX47, DDX49, DDX50, DDX51, DDX52, DDX55, DEAF1, DENND1C, DENND2C, DENND5B, DEPDC1, DEPDC7,
DFFB, DGAT1, DGKH, DHRS3, DHRS4, DHX37, DHX57, DHX9, DIAPH2, DIAPH3, DIMT1, DKC1, DKK1, DLG3, DMAC2, DMP1, DMXL1, DNAH5, DNAJA2, DNAJB2, DNAJB9, DNAJC14, DNAJC2, DNAJC21, DNAJC28,
DNAJC6, DNAL4, DNHD1, DNTTIP1, DNTTIP2, DPH6, DPYSL2, DRGX, DTD1, DTL, DTWD1, DTX3, DUS3L, DYNC1I2, DYRK1A, E2F1, E2F5, EBNA1BP2, ECHDC3, ECT2, EDF1, EDN1, EED, EEF1B2, EEF1D,
EEFSEC, EEIG2, EFCAB13, EFCAB14, EFCAB7, EHBP1L1, EIF2B4, EIF2B5, EIF2S2, EIF3A, EIF3L, ELAVL1, ELL3, EMC2, EMD, EML3, EN1, ENOPH1, ENSA, EOGT, EP400, EPCAM, EPGN, ERC1, ERGIC2,
ERICH1, ERMP1, ESF1, ESRRA, ETV4, ETV6, EVC, EVI2B, EWSR1, EXOC3-AS1, EXOC4, EXOSC10, EXOSC5, EXOSC9, EZR, FAAH2, FADS3, FAM111A, FAM131A, FAM131C, FAM135B, FAM13A, FAM161A, FAM169A, FAM174C,
FAM193B, FAM204A, FAM32A, FAM3A, FAM76B, FANCA, FANCG, FAR2, FAU, FBXO11, FBXO32, FBXO43, FBXW10B, FBXW11, FEN1, FEZ2, FGF5, FHIT, FIGNL1, FIRRM, FKBP14, FKBP15, FKBP5, FLOT2, FMR1NB,
FNDC9, FOXA1, FOXJ2, FOXM1, FRAS1, FRMD4B, FRMD8, FSAF1, FSTL5, FTSJ3, FZR1, GAD1, GALNT11, GANAB, GAPDH, GAR1, GARIN5A, GATA3, GCH1, GCKR, GCLC, GEMIN2, GET3, GFPT1, GINM1,
GKAP1, GLCCI1, GLI3, GLOD4, GNL2, GNL3, GNL3L, GOLGA3, GON7, GORAB, GPATCH4, GPBP1, GPN3, GPR137, GPR157, GPR183, GPRC5B, GPX7, GRAMD1B, GRAMD2A, GRB10, GRB2, GREB1L, GRK5, GRWD1,
GSKIP, GSS, GSTM3, GSTO2, GTF2B, GTF3C1, GTPBP4, GYG2, GZF1, H1-10, H1-2, H7BYR5, HAND1, HAUS7, HDDC2, HDHD3, HEATR1, HEATR3, HEATR5B, HELQ, HELZ, HES6, HEXD, HFE, HGD,
HIF1A, HINT2, HINT3, HIRIP3, HJURP, HMCN1, HMGA1, HMGA2, HMGB3, HMGN2, HMGN5, HMGXB3, HOMER2, HOMEZ, HS1BP3, HSD17B1, HSD17B10, HSPA12B, ICE2, IDH3G, IDI1, IER5, IFI16, IFI27L2, IK,
IL13RA2, IL18BP, IL33, IL37, ILF3, IMP3, INA, INCENP, ING1, ING3, INO80C, INO80E, INPP5J, INTS14, INTS4, IP6K1, IPMK, IPO4, IPO5, IQGAP3, IQSEC1, IRAK4, IRS1, JADE3, KALRN,
KANSL2, KANSL3, KAT8, KAZN, KBTBD2, KBTBD7, KCNC4, KCNJ8, KCNN4, KCTD17, KCTD6, KDM2A, KDM4A, KDM5D, KDM7A, KIAA0930, KIAA1549, KIAA1586, KIAA1614, KIF18B, KIF1B, KIF2B, KIF3B, KIF3C, KIF5C,
KIF9, KLHDC4, KLHL35, KLK10, KLK6, KMT5A, KNOP1, KPNA4, KPNB1, KRCC1, KREMEN2, KRI1, KRR1, KRTAP25-1, KXD1, KYAT3, LAMB3, LARP4, LARP4B, LARS2, LBH, LBR, LBX2, LCOR, LCORL,
LDOC1, LEMD2, LEO1, LEUTX, LHFPL6, LIAT1, LIG1, LIN28B, LINGO2, LLGL1, LMNB1, LOC100652824, LOC81691, LPIN1, LRCH1, LRCH2, LRP1, LRP12, LRP4, LRP5, LRRC23, LRRC40, LRRC41, LRRC47, LRRC7,
LRRC71, LRWD1, LSM14B, LSM3, LSM7, LTBP1, LURAP1L, LY6K, LYAR, LZTS1, MACIR, MAD2L1BP, MAF1, MAFB, MAGED2, MAK16, MALT1, MAOB, MAP1S, MAP2, MAP2K5, MAP3K9, MAPKAPK3, MAPKBP1, MARCKS,
MARK3, MBD6, MBIP, MCEE, MCL1, MCM10, MCM3AP, MCOLN3, MDN1, MEAK7, MED12, MED12L, MED16, MED21, MED27, MED7, MED8, MEIOB, MEOX1, METRN, METTL1, METTL25B, METTL5, MIB1, MICALL2,
MIF4GD, MINDY3, MIS18BP1, MIX23, MKI67, MKNK2, MKRN1, MKRN2, MLH1, MLLT1, MMP24, MMP9, MOB2, MON2, MORN1, MPHOSPH10, MPHOSPH6, MPHOSPH8, MPND, MRI1, MRM2, MRPL17, MRPL23, MRPL3, MRPL4,
MRPL40, MRPL53, MRPS14, MRPS15, MRPS23, MRPS31, MRPS9, MRTO4, MS4A8, MSL3, MSTO1, MT-ATP8, MTBP, MTCL2, MTDH, MTMR4, MUS81, MX1, MXI1, MXRA8, MYBBP1A, MYBL1, MYC, MYL5, MYO10,
N4BP1, NAA10, NACC2, NANP, NAP1L3, NARF, NAV3, NAXD, NBAS, NBEAL1, NCAPD2, NCF2, NCKAP5, NCOA4, NDE1, NDEL1, NDRG4, NDUFB4, NEDD1, NEK1, NELL2, NFATC3, NFIB, NFIC, NFKBIE,
NFS1, NGDN, NHSL3, NIBAN2, NIFK, NIN, NKIRAS2, NKRF, NLE1, NLK, NLRP10, NMD3, NOAZFP, NOC2L, NOC4L, NOL10, NOL11, NOL6, NOL7, NOL8, NOLC1, NOM1, NOP14, NOP16, NOP2,
NOP53, NOP56, NOP58, NOP9, NOPCHAP1, NOVA1, NPM1, NPM2, NPM3, NPPB, NPR1, NR4A1, NRG2, NRIP1, NSA2, NSD1, NSMAF, NSRP1, NSUN3, NSUN5, NT5C3B, NTMT2, NUAK1, NUAK2, NUB1,
NUCLEOLIN, NUDT16, NUDT8, NUFIP1, NUP133, NUP153, NUP155, NUP188, NUP35, NUP50, NUP62, NUSAP1, NVL, NXF1, OARD1, ODF2L, OGDHL, OLFM1, OLIG2, OPTN, ORC1, ORC4, OSBP, OSBPL3, OSCP1,
OSER1, OSGIN2, OSR1, OTUD7A, OTULINL, P2RX6, P3H1, PAFAH1B2, PAGE1, PAIP2B, PALB2, PALM3, PAPSS1, PARN, PARP2, PBDC1, PBXIP1, PCDHB5, PCGF5, PCM1, PCNX4, PCSK7, PDCD11, PDCD7, PDE4D,
PDGFRL, PDIA5, PDLIM5, PDRG1, PDZD8, PELI3, PELO, PELP1, PES1, PEX14, PFDN1, PFDN2, PFKFB4, PFKL, PGC, PGRMC1, PGRMC2, PHACTR2, PHAF1, PHAX, PHF12, PHF2, PHF20, PHF3, PHF6,
PHF8, PHLDA2, PHTF1, PIGO, PIGR, PIM1, PIMREG, PITPNM3, PITX1, PJA1, PLCD4, PLD3, PLK1, PLK4, PLPP4, PLTP, PNKP, PNO1, PNPLA3, PODXL, POFUT4, POLR1A, POLR1B, POLR1E, POLR1F,
POLR1G, POLR2F, POLR2G, POM121C, PON3, POPDC3, PPCS, PPDPF, PPFIA3, PPFIA4, PPIB, PPID, PPIL3, PPM1B, PPM1E, PPP1R14A, PPP1R7, PPP2R3A, PPP4R1L, PRDM1, PRDM10, PRKAB1, PRMT5, PRMT7, PRNP,
PROCA1, PROS1, PRPF38A, PRRC2C, PRRX1, PRSS12, PRSS23, PRSS8, PSAP, PSMD1, PSMD10, PSMD13, PSPC1, PSTK, PTDSS2, PTMS, PTPN11, PTPN18, PTPN6, PUM2, PUM3, PUS7L, PWP1, PWP2, PXMP4,
PYCARD, QTGAL, R3HDM2, RAB29, RAB6A, RAB8A, RABAC1, RABGAP1L, RABL6, RAC1, RAD51, RAE1, RAMP1, RANBP17, RANGAP1, RAP1GAP2, RAPGEFL1, RASSF4, RB1CC1, RBBP5, RBBP8, RBBP8NL, RBBP9, RBL2, RBM18,
RBM19, RBM20, RBM28, RBM3, RBM34, RBMX2, RCC1, RCC2, RCN2, RCOR3, RDM1, RECQL5, REG1A, REG1B, RESF1, RETREG3, RETSAT, REXO2, REXO4, RFX7, RGS12, RHBDL1, RHOF, RIMKLA, RIN1,
RIN2, RIOK1, RIOX2, RLF, RMC1, RMP64, RNASEH1, RNF111, RNF115, RNF125, RNF157, RNF213, RNF32-DT, RNF5, RNF6, RNF8, RNFT1, RNMT, RPAIN, RPAP2, RPF2, RPL10A, RPL13, RPL13A, RPL18,
RPL18A, RPL19, RPL21, RPL26, RPL26L1, RPL3, RPL34, RPL4, RPL5, RPL7A, RPL7L1, RPL8, RPL9, RPN1, RPP25L, RPP30, RPP38, RPS11, RPS19BP1, RPS23, RPS26, RPS3A, RPS6KA2, RPS6KA3, RPS6KA6,
RPUSD3, RREB1, RRN3, RRP1, RRP12, RRP15, RRP1B, RRP36, RRP7A, RRP8, RRS1, RSL1D1, RSL24D1, RSPH4A, RSRC2, RTF2, RUNX3, RUSF1, RYK, S100A13, S100A2, S100A3, SAMD15, SANBR, SAP30L,
SAPCD2, SBNO1, SCAF11, SCAI, SCAND3, SCG2, SCML1, SCML2, SCN3B, SCNM1, SDAD1, SDCBP, SDE2, SDR9C7, SELENBP1, SELENOF, SELENOH, SENP1, SENP3, SENP5, SEPHS2, SEPTIN2, SEPTIN5, SEPTIN7, SERGEF,
SERINC5, SERPINB1, SETD7, SETMAR, SFR1, SGF29, SGMS1, SH3PXD2B, SH3TC1, SHC1, SHOX2, SIGIRR, SIMC1, SIPA1, SIPA1L3, SIRT2, SIRT6, SIRT7, SIX1, SIX2, SKP2, SLAIN2, SLC10A7, SLC16A3, SLC19A2,
SLC1A3, SLC28A3, SLC2A13, SLC30A5, SLC35F3, SLC35F4, SLC38A10, SLC39A10, SLC67A2, SLC6A15, SLC6A17, SLC75A1, SLC7A10, SLC7A5, SLFN13, SLIT2, SMAD7, SMARCA4, SMARCA5, SMARCB1, SMC1A, SMC6, SMDT1, SMG6, SMIM20,
SMIM8, SMO, SMPDL3A, SNAP25, SNAPC3, SNAPC5, SNAPIN, SNRPA, SNRPB2, SNUPN, SNX15, SNX16, SNX30, SNX5, SNX7, SOCS7, SOS1, SP110, SPATA17, SPATA2, SPATA32, SPATS2L, SPC24, SPDEF, SPG11,
SPIN4, SPNS1, SPOCD1, SPOUT1, SPRY3, SPTY2D1, SREBF2, SRFBP1, SRP14, SRP54, SRP72, SRPK2, SRSF5, SRSF9, SS18L2, SSB, STAC3, STAG2, STAG3, STARD13, STARD7, STAT1, STEEP1, STK26, STK33,
STN1, STON2, STOX1, STPG1, STX16, STX17, SUB1, SUCO, SUMO1, SUN2, SUPT16H, SUPT20H, SURF2, SURF6, SUZ12, SYNE1, SYNE2, SYNJ2, SYTL3, TACC2, TACSTD2, TAF13, TAF4B, TANK, TAOK2,
TBC1D13, TBC1D19, TBC1D20, TBC1D22B, TBC1D9B, TBCA, TBCK, TBL3, TBX18, TCEA1, TCERG1, TCHHL1, TCOF1, TECPR2, TEKT2, TENT4A, TERB2, TERF1, TET1, TET2, TEX264, TEX35, TFAP2C, TFPT, TGDS,
THAP12, THAP6, THAP7, THBS3, THSD4, THUMPD3, THYN1, TIAM2, TICAM1, TIFA, TIGD1, TIMCC, TIMELESS, TIMM13, TLCD2, TLE1, TLK2, TLR5, TM4SF18, TMA16, TMA7, TMEM109, TMEM120B, TMEM131L, TMEM140,
TMEM143, TMEM154, TMEM175, TMEM183A, TMEM187, TMEM201, TMEM205, TMEM223, TMEM242, TMEM35B, TMEM37, TMEM42, TMEM79, TMEM97, TMOD2, TMPO, TMX1, TMX4, TNFAIP1, TNFRSF21, TNKS, TNNI1, TNRC18, TOP1, TOP2A,
TOR1A, TOR1AIP1, TOX4, TPCN2, TPGS2, TPPP3, TPR, TRA2A, TRAF4, TRAF6, TRAPPC11, TRDMT1, TREX1, TRIB3, TRIM3, TRIM41, TRIM52, TRIM68, TRIM69, TRIM72, TRMT1L, TRMT5, TRMT6, TRO, TRPM2,
TSEN15, TSG101, TSLIG3C, TSPO, TSPOAP1, TSPYL1, TSPYL6, TSR2, TTC27, TTC28, TTF1, TTK, TTLL1, TUB, TULP3, TUT4, TXN, TXN2, TXNDC2, TXNRD1, TYMSOS, UBE2M, UBE2R2, UBE2T, UBFD1,
UBLCP1, UBR3, UBTF, UBXN11, UBXN6, UGT8, URB1, URB2, USF3, USO1, USP28, USP35, USP36, USP37, USP44, UTP11, UTP15, UTP18, UTP23, UTP3, UTP6, VAX1, VCF1, VEPH1, VGLL3,
VGLL4, VILL, VMA22, VPS25, VPS50, VRK1, VSIG4, VWA3B, VWA5A, VWA5B2, WASL, WDCP, WDFY3, WDR12, WDR18, WDR3, WDR33, WDR36, WDR55, WDR74, XKR4, XPC, XPO1, XPO6, XRN2,
YAP1, YBX1, YBX2, YEATS4, YIPF6, ZBED10P, ZBED5, ZBTB1, ZBTB16, ZBTB33, ZBTB37, ZBTB4, ZBTB41, ZBTB43, ZBTB5, ZC3H12C, ZC3H14, ZC3H15, ZC3HC1, ZCCHC10, ZCCHC2, ZCCHC7, ZCCHC9, ZDHHC7, ZEB2,
ZFAND2B, ZFHX3, ZFHX4, ZIC4, ZMYM2, ZMYM4, ZMYND15, ZNF106, ZNF124, ZNF140, ZNF142, ZNF146, ZNF16, ZNF181, ZNF207, ZNF213, ZNF239, ZNF275, ZNF276, ZNF277, ZNF280C, ZNF292, ZNF320, ZNF329, ZNF331,
ZNF354A, ZNF354C, ZNF397, ZNF404, ZNF407, ZNF415, ZNF428, ZNF445, ZNF484, ZNF487, ZNF488, ZNF507, ZNF519, ZNF521, ZNF577, ZNF593, ZNF615, ZNF622, ZNF652, ZNF668, ZNF669, ZNF670, ZNF678, ZNF687, ZNF692,
ZNF71, ZNF749, ZNF750, ZNF75A, ZNF76, ZNF77, ZNF787, ZNF800, ZNF837, ZSCAN1, ZSCAN25, ZSWIM1, ZXDC, ZZZ3

Gene set: Nuclear part
